GO term: riboflavin biosynthetic process
Species: Drosophila melanogaster
Database: Gene Ontology annotations
Description: The chemical reactions and pathways resulting in the formation of riboflavin (vitamin B2), the precursor for the coenzymes flavin mononucleotide (FMN) and flavin adenine dinucleotide (FAD).
Identifier: GO:0009231
Synonyms: riboflavin anabolism; riboflavin biosynthesis; riboflavin formation; riboflavin synthesis; vitamin B2 biosynthesis; vitamin B2 biosynthetic process
Parent terms: is a riboflavin metabolic process; is a water-soluble vitamin biosynthetic process; is a flavin-containing compound biosynthetic process
Aspect: biological process
Evidence codes: IEA electronic annotation

Genes annotated directly (1):
- Rfk (Riboflavin kinase): involved in, IEA
